# Periorbital edema

Organism: Homo sapiens
Source: DisGeNET, all sources
Class: Pathologic Function

Score 0.1 to 0.3 (22):
CTLA4, ELN, GTF2I, HLA-DPA1, HLA-DPB1, LIMK1, MYD88, PRTN3, PSMB4, PSMB9, RFC2, TNFRSF1A, CLIP2, LTBP4, BAZ1B, GTF2IRD1, PIEZO1, PTPN22, TBL2, POMP, CCBE1, SUMF1

UMLS: C0151205
